cartilage development (GO:0051216)
Rattus norvegicus, miEAA, GO Annotations indirect mature

microRNAs (9):
rno-miR-200c-3p rno-miR-200a-3p rno-miR-433-3p rno-miR-206-3p rno-miR-31a-5p rno-miR-200b-3p rno-miR-29b-3p rno-miR-429 rno-miR-101a-3p
